Organism: Rattus norvegicus
Source: Rat Genome Database disease ontology annotations
Evidence codes: ISO sequence orthology

Genes annotated directly (1):
- Arl2 (ARF like GTPase 2): ISO from OMIM

Disease: Microcornea, Rod-Cone Dystrophy, Cataract, and Posterior Staphyloma 1
Identifier: DOID:9008938
Synonyms: MRCS1
Parent terms: is a cone-rod dystrophy; is a corneal disease; is a cataract
